daf-12 (Nuclear hormone receptor HR3;Nuclear hormone receptor family member daf-12)
Caenorhabditis elegans, GTRD 18.06

Method: at least one ChIP-seq meta-cluster of the factor in the promoter, -1000 to +100 bp from the transcription start site

Bound genes (50):
21ur-10079, 21ur-15317, 21ur-6715, 21ur-8481, C06A1.9, C17C3.22, C17C3.23, C18A11.13, C18A11.t1, C33D9.3, cdc-48.1, cept-2, cyc-2.1, egg-5, F09E10.10, F26F4.14, F28C10.3, F45D3.16, F45D3.8, F54E7.10, F54E7.11, F56A12.10, F56A12.8, fbxb-58, fkh-7,
H41C03.3, idhg-1, ins-39, K01G5.10, K11H12.12, K11H12.13, K11H12.8, kin-14, mir-241, mlcd-1, nhl-2, nspc-17, R12E2.18, rpl-15, rpl-18A, rpl-3, rpl-35, rps-12, ska-3, sls-2.1, sls-2.4, T27A8.8, tag-340, tasp-1, Y17G9B.5
